Gene list: zafirlukast BOSS
Species: Homo sapiens
Database: Enrichr library DSigDB
Set type: genes related to a drug: targets, kinase assay hits, perturbation signatures and literature links
Resource: http://tanlab.ucdenver.edu/DSigDB/DSigDBv1.0/

Genes (29):
KAT2A NRP2 MAPK1 AHR BAZ2B CYP2C19 USP1 PPP1CA VDR NOD1 CACNA1B PPARG UBA2 EIF4H CACNA1H KCNQ1 POLB GMNN CYSLTR1 NR3C1 CYP2D6 SAE1 CYP1A2 AR BCL2L1
NFE2L2 CYP2C9 GFER UBE2I
